Organism: Homo sapiens
Source: Harmonizome dataset DISEASES Text-mining Gene-Disease Association Evidence Scores 2025
Set type: disease
Association: gene-disease associations from automated text-mining of biomedical literature
Measurement: association by text-mining

Genes (470):
VSX1, ZNF469, AXL, KERA, FBN1, ZC3H11B, CD200, COL8A2, DOCK9, CORT, SLC4A11, TGFBI, RPGR, CYLC2, TSPAN10, PRDM5, OPN1LW, ADAMTSL4, CHST6, BBS1, VAX2, COL5A1, NYX, FTH1, COL4A4,
GPR143, CACNA1F, PAX6, RAB3GAP1, PDE6G, KRT77, NAA10, BIN2, FN1, COL4A3, KRT12, CHST14, TBL1X, LOX, OCA2, ALB, KRT3, TOMM20, HEYL, BBS10, FRMD7, CNGA3, ALDH3A1, MMP9, NPLOC4,
TGFB1, CNGB3, IRX6, CEP290, LUM, DCN, RHO, BBS5, LOXHD1, RPE65, PDE6C, FNDC3B, MPDZ, USH2A, ELN, SLC38A8, OPN1MW, BBS12, IRX3, TGFB2, H1-8, POLR3B, MATK, FOXE3, BBS2,
HRK, NAA15, AURKA, ASPH, SLC2A10, BBS7, RPS23, BBS9, MAF, LTBP2, LTF, CHKA, DR1, GJD2, LTBP3, GUCY2D, NGF, LNX1, SMAD9, OPN4, GNAT2, SLC35E2B, TTC8, ANKRD11, IL6,
COL2A1, VWA1, OSCAR, ABCA4, INS, NUP107, AIPL1, HOMER1, SOD1, COL11A1, PBK, ZNF778, CRYAA, CRX, EIF1, CABP4, CEBPZ, H2BC21, LRMDA, PRSS56, CLDN19, MYOC, PDE6H, KRT26, AGBL1,
IFT172, TRPM1, CYLC1, IL1A, EGF, BDKRB1, ARR3, FGF2, RDH12, COL1A1, ADAMTS10, IL1B, CNOT11, CHD7, GOLPH3, CPAMD8, MMP1, PRPH2, DSE, ARHGEF6, ADAMTS17, COL4A1, BBS4, HSPD1, LAMA2,
CALCB, NR2E3, PCNT, GJA3, ATP6AP1, COL8A1, CALM3, GRM6, UBIAD1, VPS13B, GTPBP10, IGF1, AK2, ECEL1, ZNF181, NUP98, LCN1, ATP5IF1, TNF, NIPBL, DNAH8, PDE6A, ADNP, PDE6B, B3GALT6,
PPIP5K2, IMPDH1, MMP2, ZNF30, MALSU1, TRIM8, ZEB1, RDH5, ARL6, PIP, POTEC, CLDN16, GPR179, CMSS1, ADD3, GPKOW, CYP1B1, PITX2, B4GALT7, JUN, IQCB1, AK1, LCK, GAPDH, GP2,
SLC45A2, TULP1, KIF11, ZNF599, MYH14, GP5, TRPV3, GALNS, RPGRIP1L, COL1A2, FBN2, HGF, MYO5C, XYLT2, IGFBP3, ADAMTSL2, POLE3, TIMP1, CNNM4, PDGFRA, CALML3, GALNT11, COL18A1, TMEM11, VSX2,
CALML6, CALML4, RYR1, CALML5, ADD2, RPGRIP1, EYS, SLCO6A1, SLC39A13, OTX2, PCARE, TGFB3, PITX3, PRPF31, FKBP14, SNRNP200, ALMS1, FSCN2, RIMS1, CXCL8, PEX6, CCDC28B, PXDN, ACTB, TMEM67,
KIF21A, MYO5A, B3GAT3, COL4A2, CAT, SCGB2B2, NRL, EML6, NHSL1, NUCB1, PLOD1, PQBP1, SLC24A5, ACE, OVOL2, COL4A5, WNT10A, ADAMTS2, MMP3, TUBGCP4, FURIN, IPO5, PRIMPOL, ENTPD3, BGN,
SAG, GLIS2, MMP10, ZNF302, TYR, TUBA4A, NPHP1, GLB1, CNGB1, SUCO, PXDNL, COL6A1, HESX1, GFM1, LCN12, NRXN1, WFS1, GZMM, ENTPD8, FGFR2, GAN, COL5A2, LACRT, DLG4, CRYGS,
CYCS, FGD1, SLC24A1, COL11A2, CTDSP2, H2BC13, H3-4, H2BC18, RASGRF1, H2BC14, H2BC17, CTSA, SYN3, NF1, GDF6, ADD1, H2BC3, NFIB, TUBA3D, MGAT1, TRIM42, COL9A1, H2BC9, H2BC11, NMD3,
ICAM1, PPIL4, H2BC15, SLC39A5, GJA8, H2BC1, BANP, COL6A2, LAX1, SCGB2A1, FOXC1, H2BC5, LOXL3, COL9A3, FAM241A, VCL, HSPG2, H2BC12, SNTG2, NPHP4, FMR1, CNTF, SMAD6, ZGRF1, LRIT3,
H2BW1, SYN2, OGN, TIMP3, H2BW2, AGBL5, RNGTT, MSGN1, COL9A2, SPATA7, OR2M2, H2BC4, CC2D2A, TSPAN12, IMPG2, ZNF765, SIX6, PRPF4, EIF5, SYN1, RYR2, FGF7, RSL24D1, FBLN5, RS1,
PPP3R1, TJP1, THY1, EFNA5, UNC13A, BEST1, KREMEN1, HUWE1, IFNA2, CCDC112, SOX3, GLRA2, CLIC2, C2CD5, MTM1, GRIK5, HMG20A, SOX2, MKS1, CEP152, TRPV6, SMC1A, TRPV1, KIF1A, GJA1,
AHCTF1, FGFR3, LOXL1, MECP2, XYLT1, NOP14, INSRR, FMOD, TUBGCP6, ZNF408, CDH23, AZGP1, MYO7A, SERINC3, RD3, PSMD5, IMMP2L, PELO, EFNB1, PCDHB9, H3-3B, SPRR3, P3H2, KCNV2, EEF2,
GATAD2B, DNM1, BBIP1, CYP4V2, KANK4, CCDC169-SOHLH2, H3-5, VASP, COL3A1, BFSP2, CST4, SLC36A2, UPK3BL1, TNNI2, CDHR1, AVPR2, RAD51, SOHLH2, BMP4, SCLT1, CHM, EIF2AK3, MRM3, SCAPER, BIN1,
SNTB1, POLR2G, PRCD, AKAP13, TAC1, MYO5B, ABCE1, PPEF1, LOXL4, ZNF77, TYRP1, IDUA, DTHD1, PRPF8, H3C12, CLTCL1, PXN, H3C13, KRT16, SYCP3

Gene set: Astigmatism
Unequal curvature of the refractive surfaces of the eye. Thus a point source of light cannot be brought to a point focus on the retina but is spread over a more or less diffuse area. This results from the radius of curvature in one plane being longer or shorter than the radius at right angles to it. (Dorland, 27th ed). (Experimental Factor Ontology, EFO_0004222)
